Transcription factor: Bhlhe40 (basic helix-loop-helix family, member e40) (part 1 of 3)
Species: Mus musculus
Database: UniBind robust binding sites
Method: ChIP-seq peaks with a well-placed motif match, within 1000 bases of a transcription start site; from most of the collection's experiments

Genes with a site, most supported first (8790):
Atp6v1h Nucleolin ENSMUSG00000073627 Sde2 Fbxo30 ENSMUSG00000097007 Cited2 Tnfaip3 Trmt11 Hsf2 4930467K11Rik Pip5k1c Socs2 5730420D15Rik Tbc1d15 Cdk4 Ppia Canx Top3a Smcr8 Ubb ENSMUSG00000087120 Tbkbp1 Rara Aspscr1
Rab10os Klf11 Ppm1a Atxn3 Yy1 Gm34220 Cks2 Gadd45g Atg10 Nr1d2 Polr3a Bap1 Phf7 Pip4p1 Dleu2 Gm37820 Rhobtb2 Cpq Ndrg1 ENSMUSG00000091412 Adck5 Foxred2 Scaf11 Glyr1 Ubn1
Hapstr1 Zbtb21 Amdhd2 Uqcc2 Osbpl1a Uqcc3 Btaf1 Pdcd11 Atp5mk Gm37975 Pdss1 ENSMUSG00000069136 Hat1 Nat10 Shc4 Eid1 Dtd1 E2f1 Ctsa Neurl2 Arfgef2 Aurka Cstf1 Mfsd1 Il6ra
Gm42809 Rnf115 Polr3c Znhit6 Zfp292 Focad Cc2d1b Gm12743 Hmgn2 Mrto4 Emc1 Vps33a Gpr146 Chlsn Gm42424 Tet3 Bhlhe40 0610040F04Rik Epn1 Fosb Bax Gtf2h1 Hps5 Pgap2 Nup98
Bnip3 Lamp1 Ddhd2 Gm17484 Tmem192 Gm45242 Atp6v0d1 ENSMUSG00000104168 Pdpr Ccdc159 Tmem205 Prmt2ip Mapk6 4933433G15Rik Tex264 Ifrd2 Gm16343 Lmbrd1 Ptp4a1 Fam168b Rev1 Stk17b Bzw1 Cnppd1 Retreg2
Gigyf2 Ilkap Per2 Phlpp1 Gm20753 Tsn Ralb Gm27184 Tmem185b Ddx18 Slc41a1 Gm9530 Stx6 Abl2 Prrc2c Tada1 Parp1 Cnih4 Wdr26 Gm37542 Aida Brox Hlx D730003I15Rik Mthfd1l
Abracl Rnf146 Gm30698 Tspyl1 Mfsd4b3-ps Cd164 Micu1 Gm36750 Vps26a Sirt1 Nrbf2 Ccdc6 Gstt2 Lss Trappc10 Cstb Hacl2 Bsg Gm25794 Fam174c Gamt Dazap1 Mex3d Tmprss9 Sgta
Pias4 Apba3 Mrpl54 Dohh Uqcc6 Hcfc2 1700028I16Rik Nopchap1 Washc4 Fbxo7 ENSMUSG00000097692 Amdhd1 Ccdc38 Rab21 ENSMUSG00000112301 Tmem19 Gns Tbk1 Xpot Bloc1s1 Morc2a Tug1 Pes1 Mtmr3 Ap1b1
Znrf3 Urgcp Ube2d-ps Snora9 Snhg15 Zpbp Sertad2 Rtn4 Stk10 Efcab9 Zfp62 Rufy1 N4bp3 D930048N14Rik Sec24a Jade2 Ube2b Gm12204 Aff4 Slc36a1 Larp1 Iba57 Tom1l2 Drc3 Shmt1
Map2k3os Ndel1 Eif4a1 Polr2a C1qbp Dhx33 Spns2 Synrg Tada2a Aatf Usp32 Cltc Rsad1 Mrpl27 Eme1 Phb1 Zfp652 Zfp652os Cdk5rap3 D030028A08Rik Ormdl3 Thra Gm12359 Casc3 Eif1
Psme3 Hdac5 Mir8101 Arhgap27 Ern1 Bptf Fdxr Nt5c Tnrc6c Usp36 Rnf213 P4hb Asxl2 1110002L01Rik Wdcp Atxn7l1 Arl4a Arl4aos Sos2 Frmd6 ENSMUSG00000113900 Hif1a Erh Slc39a9 Dcaf4
Acyp1 Btbd7 Papola Lgals8 E2f3 Dtnbp1 Fam8a1 Cenpp Nol8 Rnf44 Hnrnpk Rmi1 ENSMUSG00000021557 ENSMUSG00000114526 Isca1 ENSMUSG00000089875 Zfp455 Fastkd3 Mtrr Tent4a Rfesd Ccnh Jmy Srek1 Adamts6
Ccno Zbtb35 Pdhb Kctd6 Il3ra Vdac2 Slmap Dennd6a Sfmbt1 Eaf1 Mettl6 Mapk8 Gmfb Gch1 Supt16 ENSMUSG00000097533 Lats2 Gm49361 Rcbtb1 Sorbs3 Rb1 Gpalpp1 Nufip1 Gpr180 Abcc4
Rimoc1 Gm2093 Ubr5 Gm49312 Atp6v1c1 Washc5 Nsmce2 ENSMUSG00000093387 Eef1d Tigd5 Hgh1 Gpt Gcat Tef Pmm1 Ppara Sco2 Chkb ENSMUSG00000079242 Gm44502 Yaf2 Slc38a2 Gm38144 Pfkm Lmbr1l
Cers5 Dip2b Atf1 Acvr1b Zfp740 Slc61a1 Zfp263 Ubald1 Alg1 Snn Bfar Pphln1-ps1 Ccdc116 Ydjc Yeats2 Eif4g1 Dnajb11 Tbccd1 Hes1 Xxylt1 Bdh1 Gm15743 Tnk2 Hspbap1 Lrrc58
Zdhhc23 Naa50 Atp6v1a Atg3 Slc35a5 Cryzl1 Vps26c Scaf8 Gm21926 Serac1 Gtf2h5 Igf2r ENSMUSG00000089525 Clcn7 Tsr3 Gnptg Ube2i Stub1 Nme4 Mrpl28 Dusp1 Atp6v0e Crebrf Gm17382 Itpr3
Abcc10 Mea1 Klhdc3 Cnpy3 Pex39 Tbc1d5 Ubxn6 Kdm4b Lonp1 Rab31 Ankrd12 Washc1 Thumpd2 ENSMUSG00000117393 Zeb1 ENSMUSG00000063087 ENSMUSG00000103138 Arhgap12 Epc1 Mir1893 Gm28529 Rmc1 Taf4b Trappc8 Slc25a46
ENSMUSG00000092124 Fam13b Matr3 Arhgap26 Srfbp1 Snx2 Gm4221 Lmnb1 Grpel2 1500015A07Rik Rnmt Mims1 Me2 Pias2 Atp5f1a Haus1 Tesmin 1810055G02Rik Gm36608 Rps6ka4 Macrod1 Naa40 Taf6l B3gat3 Ccdc86
Mms19 Ubtd1 Hoga1 Erlin1 Slf2 Elovl3 Cacul1 ENSMUSG00000092655 Dclre1c Usp6nl ENSMUSG00000118578 Arl5b Nsun6 Uap1l1 Slc2a6 Tbc1d13 Kyat1 Dpm2 Rabgap1 Nr6a1 Zeb2 Zeb2os ENSMUSG00000098367 ENSMUSG00000099117 Atp5mc3
Ckap5 Cry2 Ext2 Trim44 Lpcat4 Serf2 Spg11 Sord Spata5l1 Trpm7 Dusp2 Vps16 Pced1a Adissp ENSMUSG00000087405 Mcm8 Trmt6 Dnmt3b ENSMUSG00000079000 Eif6 Gm16098 Srsf6 Oser1 ENSMUSG00000099632 Elmo2
Rbm38 Lsm14b Rps21 Mir3091 Hps3 Gm43672 Phc3 Zfp639 Mccc1 Mccc1os Jade1 Pfn2 Nmd3 Hdgf Ash1l Dap3 Ube2q1 4632404H12Rik Ltap1 Ubap2l Gm53012 Jtb Snapin Rfx5 Cers2
ENSMUSG00000093424 Ciart Bcas2 Lamtor5 Gstm1 Amigo1 Eeig2 Camk2d Ank2 Trmt10a Mttp Pkn2 Gm43646 9530052C20Rik Zzz3 Zranb2 ENSMUSG00000105834 Rps20 Gm24016 Trp53inp1 Smim8 Ubap2 Zbtb5 1700055D18Rik Fbxo10
Tex10 Nipsnap3b Epb41l4b 0610025J13Rik Atp6v0b Ppcs Zmynd12 Mycbp Rragc Gm12905 Zmym6 Rbbp4 Zbtb8os Trnp1 Ubxn11 Cep85 Stmn1 ENSMUSG00000092812 Rcan3 Ddi2 Dnajc16 Mthfr Clcn6 A430005L14Rik Gnb1
Dbf4 Slc25a40 Pus7 Galnt11 ENSMUSG00000054116 Gm9924 Mpv17 Cpeb2 Lcorl ENSMUSG00000105459 Wdr19 Rfc1 Smim14 Gm43552 ENSMUSG00000107195 Commd8 Atp10d Srd5a3 Clock Gm7467 Hopx ENSMUSG00000087541 Rest Rchy1 Thap6
Sdad1 Mrps18c Helq Gm43511 Klhl8 Nudt9 Gm43545 Idua Selplg Sppl3 Dynll1 ENSMUSG00000086368 Taok3 Spring1 Rnft2 Atxn2 Fam216a Gpn3 Gm38102 Vps37b ENSMUSG00000106261 Mphosph9 Mtrfr Sbno1 ENSMUSG00000099144
Ran Tmem248 Gm6598 Gtf2ird2 Mettl27 9030607J07Rik Tbl2 Orai2 ENSMUSG00000106237 Mepce Get4 Bri3 Pan3 Gm15408 Hmgb1 Impdh1 Ahcyl2 Slc35b4 Nup205 Ccdc126 Rpia Rmnd5a Tgoln1 Pcbp1 1600020E01Rik
Rab7 Gm20705 Plxnd1 Washc2 9530062K07Rik Marchf8 Gm44957 ENSMUSG00000055818 Gapdh Fkbp4 Gm10069 U2af2 Gm45133 Nop53 ENSMUSG00000093249 Napa Gm45508 Calm3 ENSMUSG00000108807 Fbxo46 Ppp1r37 Gemin7 Relb Egln2 Fbl
ENSMUSG00000109015 Zfp36 Tmem147 Tmem147os Gm12758 ENSMUSG00000086526 Dpy19l3 Emc10 Garin5a Akt1s1 Tbc1d17 Mir707 Ftl1 ENSMUSG00000110350 Fancf Igf1r Cib1 Gdpgp1 Picalm 2310010J17Rik Lrrc32 Thap12 ENSMUSG00000086477 Dgat2 Pgm2l1
Gm34821 Lamtor1 Tomt Trim12c Wee1 ENSMUSG00000053081 Usp31 Gga2 Rbbp6 ENSMUSG00000108452 Zfp764 Rnf40 Cfap119 Stx4a Tacc2 Ctsd Mcoln1 Rab20 ENSMUSG00000096957 Gm45592 Coprs Agpat5 Slc25a15 1810012K16Rik Nsd3
Plpbp ENSMUSG00000091154 Gsr Pcm1 Naf1 Atp6v1b2 Slc18a1 Map1s Calr3 1700030K09Rik Pkn1 Ddx39a Il27ra D8Ertd738e ENSMUSG00000003812 Tnpo2 Dhps Gm6658 Cfap20 Pard6a Acd Nfatc3 Wwp2 Dhodh Vac14
ENSMUSG00000084808 6430548M08Rik Map1lc3b Zfp469 Piezo1 Irf2bp2 Tmem123 Ilf3 Tbcel Sik3 Rexo2 Dixdc1 Cul5 Gm16124 Ube2q2 Nptn Myo9a Senp8 Gtf2a2 Ube3d Rnf7 Cep63 Anapc13 Dnajc13 Gm37563
Ip6k1 4930535L15Rik Usp4 Scap Pdcd6ip Stt3b Eif1b D830035M03Rik Rpl14 Gm26797 Exosc7 Zdhhc3 Ccdc22 Gm36995 Atp6ap2 Cd99l2 Vma21 Fam50a Atp7a Chmp1b2 Tent5d Gla Hnrnph2 Sat1 Fancb
Mospd2 ENSMUSG00000097797 Lactb2 Phf3 Arhgef4 Smim39 Lipt1 Nabp1 Coq10b ENSMUSG00000103030 Wdr12 Ccnyl1 2810408I11Rik Pikfyve Cyp27a1 Dis3l2 Eif4e2 Thap4 Atg4b Insig2 Gm37174 Slc35f5 Ubxn4 Nuak2 Ppp1r15b
Gm26616 Zbed6 Zc3h11a Ube2t Ddx59 9230116N13Rik Glrx2 Shcbp1l Rnasel C230024C17Rik A830008E24Rik Cacybp 4933417C20Rik Prdx6 Gm37638 Pou2f1 Gm26665 Dusp12 Gm26620 Cox20 ENSMUSG00000086350 Smyd3 Tfb2m Cnst Coq8a
Cnih3 Lbr Rab3gap2 Rrp15 ENSMUSG00000097784 Nek2 Gm38037 A130010J15Rik Akap12 Epb41l2 Hdac2 Rev3l Traf3ip2os1 Rpf2 Snx3 Mtres1 Cd24a Prep Serinc1 Gcc2 Hk1 Hk1os Supv3l1 4930507D05Rik Ddx50
Ctnna3 Rhobtb1 A930033H14Rik Sumo3 Gm49325 Pdxk Arhgap45 Cbarp Atp5f1d Mbd3 Klf16 Zfr2 Tle6 BC025920 Tcp11l2 Cry1 Prdm4 Eea1 ENSMUSG00000112082 Osbpl8 Glipr1l1 Tsfm Stat6 Nab2 ENSMUSG00000040195
Cnpy2 Pa2g4 Erbb3 Cdk2 Patz1 Osbp2 Tcn2 Gm11992 Sun3 Sanbr ENSMUSG00000085167 Ccdc88a ENSMUSG00000085772 Ubtd2 Vdac1 Uqcrq Rad50 Mir7671 Flcn ENSMUSG00000087249 Alkbh5 Mief2 Mir5100 Natd1 Aldh3a2
B9d1 ENSMUSG00000060808 Sack1g Per1 Rnf227 Senp3 Tnfsf13os Dvl2 Srr Smg6 Rpa1 Smyd4 Wdr81 Myo1c Wsb1 Suz12 Cdk5r1 Pex12 Dhrs11 4930502E09Rik Dhx40 Scpep1 Tmem100 Mbtd1 Lrrc59
Dlx4 Spop Phospho1 ENSMUSG00000085578 4833417C18Rik Mrpl45 Arhgap23 Lasp1 Mien1 Gm12352 Nr1d1 Mlx Vat1 Nsf Tanc2 Tcam1 Gm11696 Arsg Slc16a6 Map2k6 Trim65 Acox1 Ten1 Sphk1 Gm34418
Tmc8 Cbx4 Sgsh Slc26a11 Bahcc1 Pcyt2 Narf Hs1bp3 Ttc32 Slc66a3 Ywhaq Gm4419 Hbp1 Nampt Sypl1 Ahr Gm48236 Crppa ENSMUSG00000091007 Gm47552 Mipol1 Prps1l3 Mia2 Fbxo33 Prpf39
Sav1 Nin Pcnx4 Ppp2r5e Wdr89 Rad51b Zfyve26 Susd6 Gm47941 Flvcr2 Galc Gm47439 1700064M15Rik Gm10432 Gm48585 Ccdc88c Glrx5 ENSMUSG00000088789 ENSMUSG00000113722 Gskip Gm15996 Zfyve21 Siva1 Cdk13 ENSMUSG00000113216
Mboat1 Ripk1 Serpinb6a Cdyl Fars2 Lyrm4 Rreb1 Txndc5 Pak1ip1 A730081D07Rik Nol7 Jarid2 Drd1 Rab24 ENSMUSG00000102282 Zfp367 Cdk20 ENSMUSG00000113696 Zfp729b Zfp729a ENSMUSG00000114923 Zfp738 Mrpl36 Tppp Gpr150
Cetn3 ENSMUSG00000097793 Mtx3 Tnpo1 Mccc2 Rad17 ENSMUSG00000052293 ENSMUSG00000078941 Cdk7 Erbin Snx18 Zswim8 Camk2g Gm30108 Kat6b Comtd1 A430057M04Rik Lrmda Anxa11 Pbrm1 Gnl3 Uqcc5 Ankrd28 Ogdhl Glud1
Shld2 Prxl2a Ktn1 Naa30 Osgep Apex1 Oxa1l Ppp1r3e Ipo4 Ripk3 Zmym2 ENSMUSG00000090881 Ctsb Akap11 Dgkh Sugt1 Tdrd3 Gm31072 1700100I10Rik Wdr70 Nup155 Sub1 Rnf19a Klf10 Azin1
Eif3e Mtbp Mrpl13 Fam91a1 Ptp4a3 Them6 Zfp707 ENSMUSG00000116120 Mroh1 C030006K11Rik Arhgap39 Triobp Maff Cbx6 Npcd Atf4 Gm17597 Smdt1 Naga ENSMUSG00000075511 Nup50 C230037L18Rik Fkbp11 Ddn ENSMUSG00000097414
Rhebl1 Nckap5l Lima1 Gm49494 Map3k12 Socs1 Rrn3 Marf1 Mir484 Tmem191 Klhl24 Polr2h Vps8 Lpp Senp5 Umps Gm15829 Slc49a4 Parp9 Dtx3l Poglut1 ENSMUSG00000102101 Cpox Chmp2b Samsn1
Runx1 Hlcs 3300005D01Rik Qki Pdcd2 Rgmb Riok2 Gm53028 Tbc1d24 Meiob Spsb3 Nubp2 Telo2 Cuta Rpl10a Gm49889 Btbd9 Gm50240 Zfp871 ENSMUSG00000091968 2310061I04Rik Gm16279 Gnl1 Prr3 Cdc5l
B230354K17Rik Slc29a1 Mrpl2 Klc4 Taf8 Tomm6 Tomm6os Treml2 Plcl2 Rab5a Hdgfl2 Sema6b Mydgf Mllt1 Gtf2f1 ENSMUSG00000109739 Vapa Emilin2 Ypel5 Cdc42ep3 Gm17315 Atl2 ENSMUSG00000117375 Lrpprc Mapre2
Map3k2 Sil1 Gm50149 Spry4 ENSMUSG00000118257 Tcof1 Prelid3a Seh1l Gm26910 Tcf4 Cxxc1 Mbd1 Gm50209 4930445N18Rik Kmt5b Rad9a Gm30082 Kdm2a Pcx Lrfn4 Rbm4b Pacs1 Kat5 Pola2 Arl2
Rcor2 Polr2g Rab3il1 Fen1 Tmem258 Zfp91 Lpxn Gm44505 Psat1 Ric1 A930007I19Rik Rnls Acta2 Ppp1r3c Slc35g1 Noc3l Ccnj Pik3ap1 Avpi1 Mrpl43 Twnk Lzts2 Nfkb2 4833438C02Rik Cnnm2
Rpp38 Meig1 Pfkfb3 Mllt10 Dnajc1 Abca2 Edf1 Qsox2 Wdr5 Ralgds Dync2i2 Set Crat Ptpa Fubp3 Stxbp1 Gsn Ttll11 Strbp Wdr38 ENSMUSG00000085755 Arhgap15 Cacnb4 Nr4a2 Gm13572
Tlk1 Pdk1 Fam171b Zdhhc5 Fnbp4 Hsd17b12 2810002D19Rik Commd9 Chac1 Ino80 Mga Snrnp200 1810024B03Rik Stard7 ENSMUSG00000103957 Bcl2l11 Zc3h8 Kat14 Pet117 Tbc1d20 Sox12 Commd7 1700003F12Rik Cnbd2 Scand1
Rab5if 5430405H02Rik Src Bpi Slc35h1 Cse1l Cebpb Rae1 Ctsz Osbpl2 Lama5 Gmeb2 Zgpat Arfrp1 Zbtb46 Dnajc5 Tnik ENSMUSG00000065361 ENSMUSG00000102505 Sec62 ENSMUSG00000097786 Prkci Atp11b Noct Mgarp
Mbnl1 Mir8120 Ccnl1 Gm37305 Trim59 Fnip2 4930589L23Rik Tmem131l Rps3a1 Gm37933 Ntrk1 1700113A16Rik Arhgef2 ENSMUSG00000093390 Scamp3 Zbtb7b S100a6 Prpf3 Gm26594 Otud7b Chd1l Gm43075 Atp1a1 Slc16a1 Extl2
Slc30a7 Usp53 Rpl34 Gm42997 Cyp2u1 ENSMUSG00000097761 H2az1 ENSMUSG00000105676 Adh5 Rap1gds1 Fubp1 Dnajb4 St6galnac3 Asph ENSMUSG00000092724 Otud6b Nbn Cpne3 Ndufaf4 Slc35a1 Tzmp1 Topors Nfx1 Galt Atosb
ENSMUSG00000096974 Ccdc107 Rmrp Fam221b Tmem8b Shb Tbc1d2 Klf4 Trim32 Cdk5rap2 Kdm4c ENSMUSG00000085482 Ttc39b Coa7 Faf1 Efcab14 ENSMUSG00000028698 Rnf220 Gm12862 Ago3 Marcksl1 Gmeb1 Ppp1r8 Tmem222 Zfp593
Zbtb40 Kif17 Rpl22 Nadk Acap3 Pusl1 Abcb1b Gm5106 Napepld Srpk2 ENSMUSG00000105987 Tmub1 ENSMUSG00000105858 Khk Slc5a6 Atraid Sh3tc1 Wfs1 Qdpr Lap3 Tmem33 Gm40314 Ppat Paics Ythdc1
Mob1b Bmp2k Gm9484 ENSMUSG00000089809 Enoph1 Hnrnpdl 5430416N02Rik ENSMUSG00000098711 ENSMUSG00000098793 Gm42690 Zfp644 Gm28039 A430073D23Rik Tpst2 Git2 Triap1 Gatc Rab35 1110006O24Rik Vps29 Rad9b Arpc3 Ddx55 Gtf2ird1 Gm42882
Baz1b Pom121 Ywhag Plod3 Znhit1 Srrt Mafk Snx8 Cyth3 Usp12 ENSMUSG00000104845 Hsph1 Pds5b Sem1 Nrf1 Creb3l2 Slc37a3 Agk Zfp777 ENSMUSG00000092928 Tra2a Znrf2 Kbtbd2 ENSMUSG00000108080 Pyurf
Hpgds Krcc1 Mir8112 Chmp3 ENSMUSG00000107406 Immt Gm44771 Timcc Tpra1 Chchd6 ENSMUSG00000097693 1810044D09Rik Slc6a6 Slc25a26 Sumf1 Edem1 Gt(ROSA)26Sor Jagn1 Tatdn2 Rassf4 Hnrnpf ENSMUSG00000042087 Cecr2 C1rl Tpi1
Ptms Lpar5 Nop2 Ltbr Cracr2a ENSMUSG00000056771 Cdkn1b Atf7ip Gm44140 Ccdc91 ENSMUSG00000072660 Caprin2 Leng8 D030047H15Rik Tmem238 Ube2s Zfp667 Selenow Sae1 Arhgap35 Gm44589 Mir3100 Gipr Zfp296 Xrcc1
Zfp526 Dedd2 Cic Coq8b Dyrk1b Spred3 Yif1b Dpf1 1700020L13Rik Wdr62 ENSMUSG00000097509 Zfp507 E130304I02Rik Uri1 Gm30684 Rps11 Plekha4 Ppp1r15a ENSMUSG00000003271 Lmtk3 Tmem86a Gm45474 Selenos Gm45081 Chsy1
ENSMUSG00000085080 Tmem126a Gm44907 Tmem126b Ddias Prcp Uvrag Gm45185 Mrpl48 Art5 Trim3 Dennd5a Swap70 Sbf2 Smg1 4930583K01Rik Gm45155 Eef2k Arhgap17 Cln3 Zfp553 Sephs2 Gm44729 Zfp747 Ctbp2
Tspan4 Mrpl23 Ascl2 Map2k7 Gm49320 Irs2 Rasa3 Champ1 Kat6a Rnf170 Hook3 Gm45692 Mak16 Leprotl1 Cyp4v3 Acsl1 Clcn3 ENSMUSG00000045746 Ndufa13 Yjefn3 Crtc1 Ell Ocel1 Unc13a Fam32a
Eps15l1 Gm45779 Hmox1 Otud4 Samd1 Gm37352 Nfix Calr ENSMUSG00000087685 Hook2 Get3 Man2b1 Mt2 Mt1 Gm15890 Nlrc5 ENSMUSG00000097194 B3gnt9 Utp4 Chtf8 Derpc Txnl4b Dhx38 Aars1 Dnaaf1
Hsdl1 Cyba Aprt 2810013P06Rik Mc1r Rab4a Taf5l 2310022B05Rik Fsaf1 Gnpat Map10 Tomm20 Endod1 Med17 Cep295 Olfm2 Ecsit Anln Hyls1 Pate2 Chek1 Msantd2 Hspa8 Cbl Usp28
Npat Atm Clk3 Hexa ENSMUSG00000094201 Map2k5 Aagab Iqch Spg21 Trip4 Snx1 Usp3 Irak1bp1 Syncrip Morf4l1 U2surp Gm28424 Slc25a36 Nmnat3 Rbm15b Mapkapk3 Gm20661 Cmtm6 Oxsr1 Ppp1r3f
Gpkow Bcor Usp9x Ddx3x Cul4b Utp14a Prrg1 Pdk3 Zfx Fam90a1b Apoo Cxcr3 Ercc6l Magt1 Armcx1 Armcx3 Tceal8 Acsl4 Tspyl2 Gm1720 Lypla1 Gm37988 Tcea1 ENSMUSG00000102706 Pcmtd1
Slco5a1 Kcnq5 Smap1 Hs6st1 Neurl3 Sema4c ENSMUSG00000087589 Unc50 Coa5 Tsga10 Gm26805 Rnf149 Gm16894 Il1r1 Tpp2 Myo1b Gm31812 Nemp2 Gm37863 Hspd1 Hspe1 Mars2 Fzd7 Fam117b Cyp20a1
Raph1 ENSMUSG00000102140 Idh1 Atic Mreg Ttll4 Acsl3 Utp14b Cul3 Dock10 Armc9 Efhd1os Hes6 Capn10 Mterf4 Gm28535 Septin2 Hdlbp Sept2 Dtymk St8sia4 Dbi 3110009E18Rik Pfkfb2 Gm29427
Pik3c2b Tmem9 Camsap2 ENSMUSG00000104509 Pla2g4a Arpc5 Rgl1 Dhx9 Rgs16 Glul Teddm2 Mir8114 Klhl20 ENSMUSG00000089353 Suco Mettl13 Fam78b Gm16701 ENSMUSG00000102548 ENSMUSG00000088246 Aldh9a1 ENSMUSG00000053925 Ly9 Slamf7 Igsf8
H3f3a H3f3aos Degs1 ENSMUSG00000102234 Smyd2 Vash2 Slc30a1 Rcor3 Syt14 Rmnd1 Dcph1 Cnksr3 Rab32 Map3k5 Pde7b Enpp1 Echdc1 ENSMUSG00000110830 Zbtb24 Smpd2 Ppil6 Armc2 1700016J18Rik Bend3 ENSMUSG00000111377
Ascc3 Septin10 Sowahc Mcu ENSMUSG00000071280 Ddit4 Sgpl1 Eif4ebp2 Sar1a ENSMUSG00000112581 Hnrnph3 Pbld2 Reep3 Ado Zfp365 Cabcoco1 Specc1l Cabin1 Ddt Gatd3a Cdc34 Cirbp Adamtsl5 Gm15124 Gm15123
Abhd17a Gm29093 Adat3 Scamp4 Mknk2 Dot1l Zbtb7a Nfic Zfp938 Polr3b ENSMUSG00000097309 ENSMUSG00000112326 1810014B01Rik Hsp90b1 ENSMUSG00000092686 Nudt4 Atp2b1 Gm34983 Nap1l1 Glipr1l3 D930020B18Rik Kics2 Sros1 Ppm1h Mir8104
Tspan31 A730063M14Rik Slc26a10 Naca Osm Kremen1 Tns3 Hus1 Ikzf1 ENSMUSG00000085652 C1d Cep68 B3gnt2 Xpo1 Stc2 Snrnp25 Mat2b Pwwp2a Rnf130 Rmnd5b Fnip1 Cdc42se2 G3bp1 Gemin5 Zfp39
ENSMUSG00000086063 Rnf187 Pld6 Rai1 Gid4 Atpaf2 Map2k3 Cenpv Trpv2 Zkscan6 Gas7 Nlgn2 Tmem256 Slc25a11 Rnf167 Rabep1 Smtnl2 Cluh Mettl16 Git1 Dhrs13 Dhrs13os Tlcd1 Mir7653 Rab34
Bltp2 Tmem97 Mir193a Crlf3 AA465934 Myo19 Pigw Gm26439 Trim37 Gm11491 ENSMUSG00000098943 ENSMUSG00000105025 Srsf1 Gm11508 Trim25 Hlf Utp18 Nme2 Nme1 Nme1-nme2 Acsf2 Hoxb4 Snora21 Rpl23 Wipf2
Stat5b Naglu Ezh1 Nbr1 4930417O22Rik Dusp3 Cfap97d1 Hrob Atxn7l3 Dcakd Spata32 Ace Gna13 Galk1 Unk Prpsap1 Sphkos Jmjd6 Mettl23 Snhg20 ENSMUSG00000088529 Mir6516 Sec14l1 Gaa Ogfod3
Hexd Fn3k Dnmt3a Itsn2 Gm3625 Smc6 Gen1 Lpin1 Snx13 Tspan13 Bzw2 Ankmy2 Dnajb9 Mir5627 Gm527 Klhdc1 Dhrs7 Sgpp1 Zbtb1 Zbtb25 Fntb Max Gphn Gm48226 Psen1
Entpd5 Bbof1 Aldh6a1 Lin52 Mlh3 Zc2hc1c Tmed8 Samd15 Gtf2a1 Foxn3 Kcnk13 Calm1 Golga5 Lyset Moap1 Ppp2r5c ENSMUSG00000113361 Hsp90aa1 Zfp839 Ankrd9 Zbtb42 ENSMUSG00000103898 ENSMUSG00000113830 Brf1 9230104M06Rik
Ncapg2 D430020J02Rik Cdca7l Net1 Klf6 Dip2c Edaradd ENSMUSG00000082396 Trim38 Ripor2 Dusp22 Wrnip1 D930007J09Rik Psmg4 Ssr1 Snrnp48 Smim13 Tmem170b Mylip 5033430I15Rik Atxn1 Fam120a Secisbp2 ENSMUSG00000080454 Nsd1
Mxd3 Smad5 ENSMUSG00000098328 ENSMUSG00000098614 ENSMUSG00000098732 Lpcat1 Clptm1l Ahrr Sdha Ccdc127 Cast 9330111N05Rik Gm4211 Polr3g Mblac2 Rasa1 Homer1 ENSMUSG00000114056 Wdr41 F2rl1 Nln Sgtb Cwc27 Srek1ip1 Gpbp1
Pelo Gm10734 Nnt ENSMUSG00000116207 Fhit Ap3m1 Adk Ppif Tkt Ncoa4 Ercc6 Arhgap22 Wapl ENSMUSG00000115007 Styx Gnpnat1 Cnih1 Gm48933 Zfp219 Dcaf11 ENSMUSG00000053588 Gmpr2 Nedd8 Xpo4 Fgf9
Tnfrsf19 Rnaseh2b Fdft1 Neil2 Msra Pbk Dpysl2 Gm5464 Bnip3l Tnfrsf10b Bmp1 1700108F19Rik Commd6 ENSMUSG00000088971 Fbxl3 Obi1 Ipo5 Dock9 ENSMUSG00000075465 Ggact 4930594M22Rik Nadk2 Rai14 4930556M19Rik Zfp622
Ropn1l Gm49208 Mtdh Gm34529 Gm49077 Ebag9 Utp23 Mtss1 Cyrib Asap1 ENSMUSG00000116289 Ago2 Zfp41 Zfp623 Fbxl6 Slc52a2 Lrrc14 Recql4 Zfp251 C1qtnf6 Galr3 Josd1 Syngr1 Sack1f Adsl
L3mbtl2 Polr3h Ccdc134 Shisa8 Ndufa6 Pacsin2 Ttll12 5031439G07Rik Zbed4 Prickle1 Ano6 Tmem106c Senp1 ENSMUSG00000097150 Tuba1b ENSMUSG00000116223 Prpf40b Tmbim6 Letmd1 ENSMUSG00000097827 Dazap2 ENSMUSG00000097093 Nr4a1 Eif4b ENSMUSG00000052414
Atf7 Hoxc13 Trap1 Nmral1 Mgrn1 Sdf2l1 Thap7 Gm49785 Slc25a1 Zdhhc8 Arvcf Abcc5 Eif2b5 Clcn2 Dgkg 9030404E10Rik Atp13a3 Lsg1 Dlg1 Dynlt2b Rubcn Fyttd1 ENSMUSG00000086324 Kpna1 Fam162a
Mix23 Gramd1c Usf3 Rmp64 Cd47 Cep97 Riox2 Crybg3 Hemk2 Gm49704 Scaf4 Cfap298 ENSMUSG00000116607 Il10rb Ifnar1 Gart Dyrk1a Tulp4 Tmem181a Ezr Tcte2 Afdn Gm49936 Prss41 Kctd5
Abca3 Abca17 Rps2 Snora64 Snora78 ENSMUSG00000090101 Bnip1 Phf1 Gm26885 Pim1 Gm50017 Wdr4 Gm50103 Cbs Sik1 Pdxk-ps ENSMUSG00000097305 Akap8 Cyp4f41-ps Zfp472 Hnrnpm Ndufa7 Rps28 Brd2 C2
Zbtb12 Ehmt2 Neu1 Vars1 Ier3 Trim26 Gabbr1 Cd2ap Dnph1 Ccnd3 Dazl Sgo1 Ptprs Dus3l Crb3 ENSMUSG00000097282 Myl12a Gm49909 Spdyaos Birc6 Gm50020 Rhoq Thoc1 Esco1 Cables1
ENSMUSG00000097440 Ss18 Rnf138 ENSMUSG00000086287 Ammecr1l Wdr36 Apc Gm10548 Reep5 Snhg4 Ankhd1 Gnpda1 Nr3c1 Pggt1b Dtwd2 Gm16283 Csnk1g3 Dctn4 Hmgxb3 Slc26a2 Ppargc1b Pcyox1l Nedd4l Ptpn2 Poli
Dym Smad2 Adnp2 Ctdp1 Ptgr3 Cpt1a Coro1b Snx32 Rela Map3k11 Pcnx3 Gm50315 ENSMUSG00000043488 Neat1 ENSMUSG00000098986 Batf2 Ehd1 Gm14963 Prdx5 Trmt112 Esrra Spindoc ENSMUSG00000099923 Atl3 Hnrnpul2
Ttc9c Ubxn1 Snora57 1810009A15Rik Mir5136 Gm49416 Fads1 Dtx4 Vps13a ENSMUSG00000046388 Prune2 ENSMUSG00000118047 2410080I02Rik Klf9 Smarca2 Rcl1 Plgrkt Sgms1 Lipo3 ENSMUSG00000118513 Stambpl1 Fas Pank1 Pcgf5 Fgfbp3
Sorbs1 Lcor Frat2 Hps1 Gm16244 Cutc Cox15 Scd2 Nolc1 Neurl1a Slk Add3 Casp7 Atrnl1 Nanos1 Fam171a1 Sephs1 ENSMUSG00000086430 Celf2 Stam Stamos Bmi1 Arrdc1 Pnpla7 Mrpl41
Snapc4 Egfl7 Gm20532 Surf2 Surf1 Tsc1 Setx Odf2 Sptan1 Spout1 Lrrc8a ENSMUSG00000100747 ENSMUSG00000050592 Gm37169 Psmd5 Morn5 Ndufa8 Nek6 Qtman Rbm43 Wdsub1 Tank Dcaf17 Mettl8 Metap1d
Cdca7 Sp3os Wipf1 Lnpk ENSMUSG00000087205 Hoxd3 Nfe2l2 E030042O20Rik Ube2e3 Itprid2 Selenoh Ptprj Mtch2 Gm10800 Prrg4 Spred1 Gpr176 Vps18 Dll4 AV039307 Ttbk2 Lcmt2 Ctdspl2 Mageb3 Eif3j1
ENSMUSG00000104603 Usp8 Slc20a1 Gm56350 Nop56 Snord110 Cds2 Tasp1 Ndufaf5 Esf1 Kif16b Snx5 Mgme1 Ralgapa2 Cst7 Fkbp1a ENSMUSG00000087433 Tm9sf4 ENSMUSG00000079001 Spag4 Phf20 Dsn1 Dhx35 Tox2 Rnf114
Spata2 Ripor3 Gm14236 Pard6b Rtf2 LOC118568483 Vapb Tcea2 Hey1 Tpd52 Snx16 Gyg1 Tbl1xr1 Eif5a2 1700112D23Rik Rpl22l1 ENSMUSG00000103827 Anxa5 1810062G17Rik Mir7009 Bbs7 Afg2a Nudt6 Hspa4l Larp1b
Pgrmc2 ENSMUSG00000103843 Elf2 Siah2 4930593A02Rik Slc33a1 4931440P22Rik Lekr1 Ift80 Smc4 Ppm1l Tmem144 Gpatch4 Pmf1 Clk2 Gba1 Gm22642 Dennd4b S100a11 ENSMUSG00000097204 Bola1 Txnip ENSMUSG00000074398 Acp6 Csde1
Trim33 Lrig2 ENSMUSG00000105659 Gm24223 Ddx20 ENSMUSG00000104835 Psma5 ENSMUSG00000085102 Sars1 Mettl14 Neurog2 Alpk1 Tifa Ap1ar Gm43653 Elovl6 Gm35986 Pla2g12a Sec24b Cisd2 Ube2d3 4930539J05Rik Metap1 Selenof Hs2st1
Odf2l Gm10287 Nsmaf Plekhf2 Ccne2 Pdp1 1700123M08Rik Fbxl4 Mdn1 ENSMUSG00000087142 Exosc3 Slc25a51 Abca1 Ugcg Slc31a2 Tmem268 Ccdc171 Klhl9 Gm26566 Usp1 Cyb5rl Mrpl37 Tut4 Cdkn2c Faah
Dynlt4 Btbd19 Ptprf Elovl1 Trit1 Macf1 Akirin1 Thrap3 Yars1 S100pbp Khdrbs1 Mecr Rcc1 Fam76a Wasf2 Gpr3 Dhdds Pdik1l Hnrnpr Cdc42 Ubr4 Iffo2 Dhrs3 Zfp933 Fbxo6
Ube4b Park7 Acot7 Rer1 Morn1 Faap20 Slc35e2 Fndc10 Dvl1 Sdf4 B3galt6 Gm16008 Noc2l Akap9 Gtpbp10 Phtf2 Tmem60 Fam185a Ccdc146 Psmc2 Dnajc2 5031425E22Rik Snhg26 Abcb8 Rheb
Prkag2 2900005J15Rik Actr3b Paxip1 Insig1 Ube3c Tyms Zfp512 ENSMUSG00000106950 Rbks Babam2 Gm10463 Poln Haus3 Mxd4 Slc75a1 Man2b2 Wdr1 Med28 Dhx15 9230114K14Rik Tbc1d1 Ube2k Fryl Exoc1
Grsf1 Dck Scarb2 Ccng2 Antxr2 Gm42759 Hnrnpd Lin54 ENSMUSG00000088742 Gbp9 Lrrc8b Lrrc8d Tgfbr3 Fbrsl1 Ddx51 Noc4l Chek2 Hscb Coro1c Bicdl1 Med13l Rbm19 Atp2a2 P2rx4 Gm42651
Tmed2 Ccdc92 Zfp664 Chchd2 Rabgef1 Gm28616 Mir7228 Bcl7b Ssc4d Vgf Epo Gnb2 Mblac1 Lamtor4 Adap1 Lfng Gm43703 Actb Usp42 Aimp2 ENSMUSG00000079109 Tecpr1 Gm43267 Gtf3a Mtus2
Gm15721 B3glct ENSMUSG00000097321 Vps50 Asns Met Snd1 Hilpda Lncpint Chchd3 Akr1b1 Cnot4 Luc7l2 Mrps33 Ssbp1 Zfp786 Zfp783 Zfp746 Igf2bp3 Spmip4 Hoxa7 Tigd2 Nagk Tprkb Nat8f1
Tia1 C87436 Gfpt1 Klf15 Gm45218 Tmf1 Prok2 Gm26748 Rybp Ppp4r2 Trnt1 Gm43863 Atp6v1e1 Phc1 Slc2a3 Eno2 Cops7a ENSMUSG00000065765 Foxm1 Rhno1 Itfg2 2310001H17Rik Gm43982 Gm44238 Ddx47
Pyroxd1 Bhlhe41 Klhl42 Sinhcaf ENSMUSG00000085355 Ppp1r12c Isoc2b Zfp524 Gm44973 Zscan18 Lig1 Zswim9 Ptgir Opa3 Rtn2 Trappc6a Bloc1s3 Bcl3 Pvr ENSMUSG00000090075 Arhgef1 Lipe 4732471J01Rik B9d2 Snrpa
Actmap Eid2 Sirt2 Nfkbib Hnrnpl Gm44702 Ppp1r14a Gm26920 Zfp566 Tbcb Polr2i Nfkbid Psenen U2af1l4 Gm49396 Usf2 ENSMUSG00000097750 Ptov1 Dbp Nomo1 Ldha Tsg101 Nav2 Prmt3 Siglech
Mphosph10 Mcee Asb7 Lins1 Mef2a Klhl25 Polg ENSMUSG00000108599 Zfp710 Sec11a Tmem135 Gm44995 Eed E230029C05Rik Clns1a Rsf1os2 Rab6a P2ry2 ENSMUSG00000110195 Lrrc51 Arfip2 ENSMUSG00000089847 Gm45799 Rrp8 Ilk
Akip1 Coq7 Lyrm1 Kdm8 Il21r Xpo6 Spns1 Tufm Aldoa Tlcd3b Tmem219 Sez6l2 Asphd1 Cd2bp2 Zfp771 Srcap 1700008J07Rik Gm21974 Vkorc1 Tial1 2310057M21Rik Pstk Dhx32 Fank1 Glrx3
Rplp2 Fadd Trappc5 Gm45231 Arglu1 Mir7654 Tnfsf13b Kbtbd11 Tacc1 Lsm1 Bag4 Eif4ebp1 Rbpms Lonrf1 Asah1 Lrp2bp Ankrd37 Cdkn2aip Dctd Sap30 Galnt7 ENSMUSG00000110289 Lpar2 Tssk6 Slc25a42
Armc6 Sugp2 Gm45546 Myo9b Haus8 Use1 Nr2f6 Ap1m1 Slc35e1 ENSMUSG00000097000 Tom1 Gm45822 Rasd2 Mmaa ENSMUSG00000097174 Smad1 Prkaca G430095P16Rik Farsa Syce2 Klf1 Vps35 Orc6 Heatr3 ENSMUSG00000055968
Mir7071 Tent4b Herpud1 Slc38a7 Pdp2 ENSMUSG00000110586 Slc7a6os Prmt7 Pdf Cog8 Nip7 Psmd7 Maf Gcsh Plcg2 Mlycd Taf1c Gse1 1700016A09Rik Klhdc4 ENSMUSG00000077421 ENSMUSG00000097812 Cdt1 Cdh15 Ankrd11
Chmp1a Spata33 Sprtn Exoc8 Tsnax Ntpcr Tarbp1 Gm26397 Gm10722 Gm10717 Kbtbd3 Aasdhppt Birc2 Cep57 Panx1 Dnmt1 Fdx2 Gm49373 Pde4a Qtrt1 Gm16853 Prkcsh Odad3 Rp9 Aplp2
Fli1 Tbrg1 Sc5d Hinfp Vps11 Tmem25 Gm48702 Zpr1 Arhgap20 Poglut3 Nrg4 Tmem266 Etfa Sin3a Rpp25 Ulk3 Islr2 Pkm Hacd3 Vps13c Rnf111 Mindy2 Gm10642 Rfx7 4930509E16Rik
Myo5a Gclc Slc17a5 Myo6 Phip Elovl4 Cep162 Snx14 Atr 1700065D16Rik Atp1b3 Rasa2 Stag1 Pccb Msl2 Cdv3 Dusp7 Parp3 Rrp9 Dock3 ENSMUSG00000092963 Rassf1 Hyal2 Gm9917 Inka1
Slc26a6 Nme6 ENSMUSG00000070282 Map4 Smarcc1 Cspg5 Ptpn23 Ctdspl Gm2415 Trak1 Abhd5 Tcaim Flicr Otud5 Pim2 Rbm3 Rbm3os Tbc1d25 Slc25a5 Steep1 Nkrf ENSMUSG00000080942 Elf4 Aifm1 Slc25a14
Fmr1 ENSMUSG00000098736 Renbp Emd Amer1 Jpx ENSMUSG00000099189 Pgk1 Cldn34c1 Armcx6 Tceal1 Morf4l2 BC065397 Kdm5c Kantr Rragb Eif1ax Zrsr2 Rrs1 Mybl1 Vcpip1 Gm39590 Cspp1 Ncoa2 Xkr9
Ly96 Jph1 Mcm3 Gm37127 Plekhb2 Tmem131 Mgat4a Cracdl Mrpl30 Mitd1 Chst10 ENSMUSG00000041878 Tgfbrap1 Nck2 Tex30 Slc39a10 Hibch Sf3b1 Plcl1 Satb2 Maip1 Tyw5 Aox4 Mettl21a Gm28982
Rpe Ikzf2 Xrcc5 Tmbim1 Pnkd Ctdsp1 Cnot9 Usp37 Zfp142 Bcs1l Zfand2b Tuba4a Serpine2 Irs1 Gm28942 Atg16l1 Dgkd Gm19582 Ugt1a7c Ugt1a6b Gm29336 Hdac4 Rnpepl1 5033417F24Rik Pask
